Gene set: Human parainfluenza virus 2 hemagglutinin-neuraminidase (gene: HN)
Species: Homo sapiens
Database: Enrichr library Virus-Host PPI P-HIPSTer 2020
Set type: human proteins that interact, or are predicted to interact, with a virus or viral protein
Resource: http://phipster.org/

Genes (11):
TERF2 YWHAH SFN YWHAZ STAT3 YWHAQ YWHAB GRB2 YWHAE STAT1 YWHAG
